Disease: teratoma
Species: Danio rerio
Database: Alliance of Genome Resources disease annotations
Description: A germ cell and embryonal cancer that is an encapsulated tumor with tissue or organ components resembling normal derivatives of all three germ layers.
Identifier: DOID:3307
Synonyms: dysembryoma; dysembryomas; teratoid tumor; teratoid tumors; teratomas
Parent terms: is a germ cell and embryonal cancer
Child terms with annotated genes: atypical teratoid rhabdoid tumor (3); mature teratoma (5)
Evidence codes: IEA electronic annotation

Associated genes (13):
- wnt2bb (wingless-type MMTV integration site family, member 2Bb): marker via orthology, IEA based on WNT2B (Hsa)
- pgm3 (phosphoglucomutase 3): implicated via orthology, IEA based on PGM3 (Hsa)
- nme2b.2 (NME/NM23 nucleoside diphosphate kinase 2b, tandem duplicate 2): implicated via orthology, IEA based on NME2 (Hsa)
- baxb (BCL2 associated X, apoptosis regulator b): marker via orthology, IEA based on BAX (Hsa)
- tymp (thymidine phosphorylase): marker via orthology, IEA based on TYMP (Hsa)
- nme2b.1 (NME/NM23 nucleoside diphosphate kinase 2b, tandem duplicate 1): implicated via orthology, IEA based on NME1 (Hsa), NME2 (Hsa)
- tert (telomerase reverse transcriptase): marker via orthology, IEA based on TERT (Hsa)
- nme2a (NME/NM23 nucleoside diphosphate kinase 2a): implicated via orthology, IEA based on NME2 (Hsa)
- ctnnb2 (catenin, beta 2): marker via orthology, IEA based on CTNNB1 (Hsa)
- ctnnb1 (catenin beta 1): marker via orthology, IEA based on CTNNB1 (Hsa)
- pgm1 (phosphoglucomutase 1): implicated via orthology, IEA based on PGM1 (Hsa)
- wnt2ba (wingless-type MMTV integration site family, member 2Ba): marker via orthology, IEA based on WNT2B (Hsa)
- baxa (BCL2 associated X, apoptosis regulator a): marker via orthology, IEA based on BAX (Hsa)

Further genes annotated to more specific terms (8):
gpc3, pitx2, smarcb1b, foxo3a, smarcb1a, smad2, kras, foxo3b
